# mRNA binding

Organism: Xenopus tropicalis
Source: Gene Ontology annotations
Aspect: molecular function
Evidence codes: IBA biological aspect of ancestor; IEA electronic annotation; ISO sequence orthology; ISS sequence or structural similarity

Binding to messenger RNA (mRNA), an intermediate molecule between DNA and protein. mRNA includes UTR and coding sequences, but does not contain introns.

Genes annotated directly (8):
- cirbp (cold inducible RNA binding protein): enables, ISS; IEA; IBA
- elavl1 (ELAV like RNA binding protein 1): enables, ISS
- fmr1 (fragile X messenger ribonucleoprotein 1): enables, IEA; ISS
- fyttd1 (forty-two-three domain containing 1): enables, IEA; ISS
- ncbp2 (nuclear cap binding protein subunit 2): enables, ISS
- ncbp3 (nuclear cap binding subunit 3): enables, IEA; ISS
- rbm5 (RNA binding motif protein 5): enables, ISS
- tdrd7 (tudor domain containing 7): enables, ISS; ISO (occurs in cytoplasm; has input hspb1) PMID:32420594

Genes annotated directly: enables, IEA; IBA (16):
edc3, LOC100497901, luc7l, luc7l2, luc7l3, pcf11, rbm42, rbm8a, sf3b1, slbp, srsf1, stau1, ythdc1, ythdf1, ythdf2, ythdf3

Genes annotated directly: enables, IEA (18):
casc3 XB5920187 pum1 zfp36l2l.2 zfp36l2l zar1l zfp36l1 XB5726464 nudt21 arc igf2bp3 zfp36l2 frx1l fxr1 snrpc zar1l2 zfp36 zar1

Genes annotated directly: enables, ISS; IBA (5):
n4bp1, esrp1, cluh, mettl14, lin28a

Genes annotated directly: enables, IBA (144):
zc3h12b, spen, supt5h, ddx19b, ssb, ddx39a, nova1, aqr, zc3h12c, ddx43, znf638, nanos1, ddx3x, larp6, rbm20, srsf2, khdrbs3, LOC116410384, ddx46, celf3, g3bp1, LOC100498620, nanos3, nucleolin, dazap1,
myef2, rbfox3, pcbp1, rbpms, pcbp3, pum3, zc3h11a, eif2s2, eif4enif1, srrm2, srrm3, larp6l, eif4g1, LOC108647437, ddx23, ppp1r8, lsm14b, khnyn, ddx59, mrpl1, eif4a3, ptbp3, thoc5, LOC100493745, ncoa4,
znf608, mrpl13, thoc2, LOC100487104, cnbp, LOC100496989, rbmx, msi1, ddx42, ptbp1, rbfox1, ddx39b, LOC100491871, zc3h12a, cpsf7, ncbp1, atxn2l, rpl13a, cpsf6, snrnp70, pcbp2, rbm46, slc4a1ap, alyref, rc3h1,
sf1, LOC100496477, atxn2, cstf3, actr8, mrpl12, srsf9, ddx4, hnrnpr, srsf5a, eif4a2, srsf10, msi2, ptbp2, hnrnpll, qki, dcp1a, upf3b, hnrnpl, eif4g2, mrps7, ddx20, rbm47, nanos2, snip1,
samd4b, srsf12, ddx17, rbm15b, eif4g3, rbfox2, celf4, tra2b, eif2a, lin28b, ddx25, g3bp2, snrnp35, nova2, srsf3, ddx6, ddx5, lsm1, srsf5, ddx41, a1cf, celf5, LOC101733112, poldip3, dnd1,
rpl24, tra2a, hdlbp, cdc40, khdrbs2, dcp1b, ddx1, LOC100490531, LOC108645362, khdrbs1, eif4a1, srsf6, rbm45, hnrnpm, hnrnpk, rbm25, srbd1, rps26, rps5

Further genes annotated to more specific terms (48):
pabpc4, angel2, shfl, LOC100490872, hnrnpa3, cpeb1, aco1, serbp1, carhsp1, exosc7, hnrnpa1, hnrnpd, cpeb4, syncrip, dazl, cryz, unk, rbm38, pum2, pabpc1, cpeb2, rbms2, secisbp2l, secisbp2, larp4,
rbms3, ireb2, fubp3, exosc9, angel1, larp4b, exosc8, hnrnpa0, ago2, gemin5, cpeb3, celf2, khsrp, fubp1, etf1, celf1, tial1, eif3d, hnrnpa2b1, ilf3, lrpprc, rbms1, rbm24

Identifier: GO:0003729
Parent terms: is a RNA binding
Child terms with annotated genes: mRNA 3'-UTR binding (58); iron-responsive element binding (2); selenocysteine insertion sequence binding (2); mRNA 5'-UTR binding (3); mRNA cap binding (2); mRNA CDS binding (2); sequence-specific mRNA binding (4)
